# Optic pathway glioma

Organism: Homo sapiens
Source: Enrichr library Rare Diseases AutoRIF ARCHS4 Predictions
Set type: genes associated with a disease
Resource: https://amp.pharm.mssm.edu/geneshot/

Genes (200):
A2M ABL1 ACIN1 ACTN1 ACTN4 ADAM9 AFF4 AKT1 ALDH4A1 ANKRD52 AP3D1 APLP2 APP ARFGAP1 ARHGAP35 ARHGEF10L ARHGEF11 ARHGEF17 ARHGEF40 ATN1 ATP2A2 ATRN ATXN2L ATXN7L3 BAG6
BCAR1 BOK C4A CALR CARM1 CCAR2 CD276 CD81 CDC42BPB CDC42EP1 CENPB CHPF CHPF2 CHST3 CIC CKAP4 CLIC4 CLIP2 CLPTM1 CNOT12 COL18A1 CRTAP CTIF CTNNA1 CTNND1
CYFIP1 DAB2IP DAG1 DAPK3 DENND5A DVL3 DYNC1H1 EFEMP2 EIF4G1 EPB41L2 ERF EXOC7 FAM168A FAM168B FBXL19 FKBP10 FLNA FSTL1 FUBP3 GAA GALNT2 GANAB GLUD1 GNA12 GNB1
GPC1 GPR107 GRINA GTF3C1 HDLBP HNRNPUL1 INF2 INPPL1 INTS1 ITGB5 KDM5C KHSRP KIF1C KIRREL1 LAMB1 LAMB2 LAMC1 LAMP1 LASP1 LLGL1 LMNB2 LRP1 LRP5 LSS LZTS2
MAP4 MAP4K4 MEGF8 MINK1 MLEC MLLT1 MMP14 MOGS MPRIP MRC2 MTSS2 MYH9 MYO1C NACC1 NACC2 NCOR2 NDST1 NECTIN2 NFE2L1 NIBAN2 NID1 NLGN2 NOMO1 NOMO2 NOP9
NUCB1 OSMR P4HB PCDHGC3 PHRF1 PIP5K1C PKM PLCG1 PLEKHM2 PLOD1 PLXNA1 PLXNB2 POFUT2 POLR2A PRRC2A PRRC2B PTK7 PTMS PTPN11 PTPRS PTTG1IP PXDC1 PXDN RAB11FIP5 RAD23B
RRBP1 SASH1 SBF1 SCAF1 SDF4 SEC61A1 SELENON SEPTIN2 SEPTIN9 SERPINH1 SH3BP4 SH3PXD2A SH3PXD2B SHC1 SKI SLC12A4 SLC39A14 SLC39A7 SLC4A2 SMG5 SNX33 SORBS3 SPTAN1 SPTBN1 SREBF2
STRN4 SUPT6H SURF4 SYDE1 TAOK2 TBC1D9B TEAD1 TFE3 TIMP2 TJP2 TM9SF4 TMEM184B TMEM63B TNPO2 TNS3 TPM4 TRIO TSPAN9 TTYH3 UBR4 UPF1 VIM ZC3H7B ZCCHC24 ZDHHC5
